Organism: Candida albicans SC5314
Source: Candida Genome Database phenotype annotations

Genes whose perturbation gives this phenotype (1):
- AHR1 (Zn(II)2Cys6 transcription factor AHR1): null, homozygous diploid, classical genetics PMID:27872238

Phenotype: utilization of carbon source: decreased (casamino acids)
Parent terms: is a utilization of carbon source: decreased
